PD228213
Homo sapiens, Probes & Drugs

Targets (5):
- KMT2A (lysine methyltransferase 2A): biochemical pActivity 4.8
- MAPT (microtubule associated protein tau): biochemical pActivity 4.75
- MEN1 (menin 1): biochemical pActivity 4.8
- TGR: biochemical pActivity 4.95
- TIMM10 (translocase of inner mitochondrial membrane 10): biochemical pActivity 4.61
